Organism: Mus musculus
Source: Alliance of Genome Resources curated wild-type expression
Aspect: anatomical structure
Further genes annotated only to more specific terms: 1966

Genes expressed here (128):
- Acan (aggrecan): (TS22, RT-PCR) PMID:32220631
- Acvr1 (activin A receptor, type 1): (TS21, RT-PCR) PMID:15037318
- Agrn (agrin): (TS22, RT-PCR) PMID:32220631
- Alx3 (aristaless-like homeobox 3): (TS22, RNA in situ) PMID:9676189
- Ambn (ameloblastin): (TS26, RT-PCR) PMID:19251658
- Amelx (amelogenin, X-linked): (TS26, RT-PCR) PMID:19251658
- Arf4 (ARF GTPase 4): (TS23, RNA in situ) PMID:21267068
- Ascl5 (achaete-scute family bHLH transcription factor 5): (TS25, RT-PCR) PMID:41673016
- Atp6v1b1 (ATPase, H+ transporting, lysosomal V1 subunit B1): (TS23, RNA in situ) PMID:21267068
- Barx1 (BarH-like homeobox 1): (TS21, RNA in situ) PMID:18082678
- Bcan (brevican): (TS22, RT-PCR) PMID:32220631
- Bglap (bone gamma carboxyglutamate protein): (TS25, RNA in situ) PMID:14654219
- Bglap2 (bone gamma-carboxyglutamate protein 2): (TS25, RNA in situ) PMID:14654219
- Bgn (biglycan): (TS22, RT-PCR) PMID:32220631
- Bmp2 (bone morphogenetic protein 2): (TS28, RT-PCR) PMID:27680507
- Bmp4 (bone morphogenetic protein 4): (TS28, RT-PCR) PMID:27680507
- C1qtnf3 (C1q and tumor necrosis factor related protein 3): (TS23, RNA in situ) PMID:21267068
- Casp3 (caspase 3): (TS28, immunohistochemistry) PMID:36181694
- Cd34 (CD34 antigen): (TS23, RNA in situ) PMID:21267068
- Cd44 (CD44 antigen): (TS22, RT-PCR) PMID:32220631
- Cd74 (CD74 antigen (invariant polypeptide of major histocompatibility complex, class II antigen-associated)): (TS22, RT-PCR) PMID:32220631
- Cep19 (centrosomal protein 19): (TS23, RNA in situ) PMID:21267068
- Chst13 (carbohydrate sulfotransferase 13): (TS22, RNA in situ) PMID:15953540; (TS26, RNA in situ) PMID:15953540
- Ckm (creatine kinase, muscle): (TS21, RT-PCR) PMID:11201041
- Col15a1 (collagen, type XV, alpha 1): (TS22, immunohistochemistry) PMID:11827796
- Col18a1 (collagen, type XVIII, alpha 1): (TS22, RT-PCR) PMID:32220631
- Coro1b (coronin, actin binding protein 1B): (TS23, immunohistochemistry) PMID:23562652
- Creb3l1 (cAMP responsive element binding protein 3-like 1): (TS26, RNA in situ) PMID:11685542
- Cspg4 (chondroitin sulfate proteoglycan 4): (TS22, RT-PCR) PMID:32220631
- Dcn (decorin): (TS22, RT-PCR) PMID:32220631
- Des (desmin): (TS21, RT-PCR) PMID:11201041
- Dlx1as (distal-less homeobox 1, antisense): (TS25, RT-PCR) PMID:41673016
- Dlx2 (distal-less homeobox 2): (TS28, RT-PCR) PMID:27680507; (TS25, RT-PCR) PMID:41673016
- Dmp1 (dentin matrix protein 1): (TS28, RT-PCR) PMID:27680507
- Dnaaf2 (dynein, axonemal assembly factor 2): (TS23, RNA in situ) PMID:21267068
- Dnm3os (dynamin 3, opposite strand): (TS23, knock-in reporter) PMID:18985749; (TS21, knock-in reporter) PMID:18985749
- Dpp6 (dipeptidylpeptidase 6): (TS27, RT-PCR) PMID:20817268; (TS21, RNA in situ) PMID:20817268; 6 more
- Dpyd (dihydropyrimidine dehydrogenase): (TS23, RNA in situ) PMID:21267068
- Dspp (dentin sialophosphoprotein): (TS28, RT-PCR) PMID:27680507
- Egf (epidermal growth factor): (TS22, RT-PCR) PMID:8076525; (TS21, RT-PCR) PMID:8076525; 1 more
- Egfr (epidermal growth factor receptor): (TS22, RT-PCR) PMID:8076525; (TS23, RT-PCR) PMID:8076525; 1 more
- Elf5 (E74-like factor 5): (TS26, knock-in reporter) PMID:17938949
- Enam (enamelin): (TS26, RT-PCR) PMID:19251658
- Enpp2 (ectonucleotide pyrophosphatase/phosphodiesterase 2): (TS22, RNA in situ) PMID:10473125
- Epyc (epiphycan): (TS22, RT-PCR) PMID:32220631
- Esm1 (endothelial cell-specific molecule 1): (TS22, RT-PCR) PMID:32220631
- Ext1 (exostosin glycosyltransferase 1): (TS21, RNA in situ) PMID:10878610
- Ext2 (exostosin glycosyltransferase 2): (TS21, RNA in situ) PMID:10878610
- Extl1 (exostosin-like glycosyltransferase 1): (TS21, RNA in situ) PMID:10878610
- Fam20b (FAM20B, glycosaminoglycan xylosylkinase): (TS22, RT-PCR) PMID:32220631
- Fgf18 (fibroblast growth factor 18): (TS22, RNA in situ) PMID:16123981
- Fgfr1 (fibroblast growth factor receptor 1): (TS22, RNA in situ) PMID:1667382
- Flt4 (FMS-like tyrosine kinase 4): (TS22, immunohistochemistry) PMID:29877568
- Fmod (fibromodulin): (TS23, RNA in situ) PMID:21267068
- Gal (galanin and GMAP prepropeptide): (TS21, immunohistochemistry) PMID:19263439; (TS22, immunohistochemistry) PMID:19263439
- Gnrh1 (gonadotropin releasing hormone 1): (TS27, RT-PCR) PMID:15155575; (TS28, RT-PCR) PMID:15155575
- Gnrhr (gonadotropin releasing hormone receptor): (TS27, RT-PCR) PMID:17948256
- Gpc1 (glypican 1): (TS22, RT-PCR) PMID:32220631
- Gpc2 (glypican 2 cerebroglycan): (TS22, RT-PCR) PMID:32220631
- Gpc3 (glypican 3): (TS22, RT-PCR) PMID:32220631
- Gpc4 (glypican 4): (TS22, RT-PCR) PMID:32220631
- Gpc5 (glypican 5): (TS22, RT-PCR) PMID:32220631
- Gpc6 (glypican 6): (TS22, RT-PCR) PMID:32220631
- Gpx7 (glutathione peroxidase 7): (TS23, RNA in situ) PMID:21267068
- Gsc (goosecoid homeobox): (TS22, RNA in situ) PMID:8101169
- Gtf2i (general transcription factor II I): (TS21, RNA in situ) PMID:17823943
- Hdac3 (histone deacetylase 3): (TS21, RNA in situ) PMID:20979029
- Hspg2 (perlecan (heparan sulfate proteoglycan 2)): (TS22, RT-PCR) PMID:32220631
- Itgb5 (integrin beta 5): (TS21, RNA in situ) PMID:7848840
- Kmt5b (lysine methyltransferase 5B): (TS23, RNA in situ) PMID:36897941; (TS24, RNA in situ) PMID:36897941; 1 more
- Lama3 (laminin, alpha 3): (TS26, RT-PCR) PMID:19251658
- Lrp4 (low density lipoprotein receptor-related protein 4): (TS22, knock-in reporter) PMID:28694256; (TS21, RNA in situ) PMID:28694256; 2 more
- Mab21l2 (mab-21-like 2): (TS22, RNA in situ) PMID:10495284
- Mcpt4 (mast cell protease 4): (TS23, RNA in situ) PMID:21267068
- Mdk (midkine): (TS22, immunohistochemistry) PMID:7698992; (TS21, RNA in situ) PMID:1689730; 1 more
- Med1 (mediator complex subunit 1): (TS21, RNA in situ) PMID:9325263
- Mmp2 (matrix metallopeptidase 2): (TS28, RNA in situ) PMID:1471951
- Msrb3 (methionine sulfoxide reductase B3): (TS23, RNA in situ) PMID:21267068
- Msx2 (msh homeobox 2): (TS24, RT-PCR) PMID:19251658
- Myf5 (myogenic factor 5): (TS21, RT-PCR) PMID:11201041
- Myod1 (myogenic differentiation 1): (TS21, RT-PCR) PMID:11201041
- Myog (myogenin): (TS21, RT-PCR) PMID:11201041
- Ncan (neurocan): (TS22, RT-PCR) PMID:32220631
- Nrp1 (neuropilin 1): (TS21, immunohistochemistry) PMID:15604101
- Nutf2 (nuclear transport factor 2): (TS23, RNA in situ) PMID:21267068
- P3h1 (prolyl 3-hydroxylase 1): (TS22, RT-PCR) PMID:32220631
- Pax9 (paired box 9): (TS28, RT-PCR) PMID:27680507
- Postn (periostin, osteoblast specific factor): (TS28, immunohistochemistry) PMID:15386274
- Prap1 (proline-rich acidic protein 1): (TS23, RNA in situ) PMID:21267068
- Prkce (protein kinase C, epsilon): (TS21, immunohistochemistry) PMID:23639204
- Prox1 (prospero homeobox 1): (TS22, immunohistochemistry) PMID:29877568
- Prph (peripherin): (TS22, immunohistochemistry) PMID:15604101; (TS24, immunohistochemistry) PMID:15604101; 2 more
- Prrx2 (paired related homeobox 2): (TS23, RNA in situ) PMID:9403116
- Prss12 (serine protease 12 neurotrypsin (motopsin)): (TS23, RNA in situ) PMID:21267068
- Ptpn2 (protein tyrosine phosphatase, non-receptor type 2): (TS23, RNA in situ) PMID:21267068
- Ramp3 (receptor (calcitonin) activity modifying protein 3): (TS23, RNA in situ) PMID:21267068
- Runx2 (runt related transcription factor 2): (TS26, RNA in situ) PMID:14516670; (TS27, RNA in situ) PMID:14516670; 1 more
- Sdc1 (syndecan 1): (TS22, RT-PCR) PMID:32220631
- Sdc2 (syndecan 2): (TS22, RT-PCR) PMID:32220631
- Sdc3 (syndecan 3): (TS22, RT-PCR) PMID:32220631
- Sdc4 (syndecan 4): (TS22, RT-PCR) PMID:32220631
- Sfrp2 (secreted frizzled-related protein 2): (TS22, RNA in situ) PMID:9853965
- Sfrp4 (secreted frizzled-related protein 4): (TS22, RNA in situ) PMID:9739103
- Sh3pxd2b (SH3 and PX domains 2B): (TS22, RNA in situ) PMID:20137777
- Shc4 (SHC (Src homology 2 domain containing) family, member 4): (TS24, immunohistochemistry) PMID:21117147
- Shh (sonic hedgehog signaling molecule): (TS22, western) PMID:36699680; (TS22, RNA in situ) PMID:36699680; 2 more
- Slc39a1 (solute carrier family 39 (zinc transporter), member 1): (TS25, RNA in situ) PMID:10610721
- Smo (smoothened, frizzled class receptor): (TS23, western) PMID:21859383; (TS25, western) PMID:21859383; 10 more
- Sp3 (trans-acting transcription factor 3): (TS24, RT-PCR) PMID:19251658
- Sp6 (trans-acting transcription factor 6): (TS24, RT-PCR) PMID:19251658
- Spag5 (sperm associated antigen 5): (TS22, RNA in situ) PMID:23351521
- Spock1 (sparc/osteonectin, cwcv and kazal-like domains proteoglycan 1): (TS22, RT-PCR) PMID:32220631
- Spp1 (secreted phosphoprotein 1): (TS26, RNA in situ) PMID:11685542
- Srgn (serglycin): (TS22, RT-PCR) PMID:32220631
- Ssu2 (ssu-2 homolog): (TS28, RT-PCR) PMID:27680507
- Tgfb1 (transforming growth factor, beta 1): (TS22, RNA in situ) PMID:2015789
- Tgfbr2 (transforming growth factor, beta receptor II): (TS23, RNA in situ) PMID:8541216
- Tgfbr3 (transforming growth factor, beta receptor III): (TS22, RT-PCR) PMID:32220631
- Thbd (thrombomodulin): (TS22, RT-PCR) PMID:32220631
- Tmem18 (transmembrane protein 18): (TS23, RNA in situ) PMID:21267068
- Tnnc1 (troponin C, cardiac/slow skeletal): (TS21, RT-PCR) PMID:11201041
- Tnnc2 (troponin C2, fast): (TS21, RT-PCR) PMID:11201041
- Tnnt1 (troponin T1, skeletal, slow): (TS24, RNA in situ) PMID:11331973
- Tnnt2 (troponin T2, cardiac): (TS24, RNA in situ) PMID:11331973
- Tnnt3 (troponin T3, skeletal, fast): (TS24, RNA in situ) PMID:11331973
- Trps1 (transcriptional repressor GATA binding 1): (TS22, RNA in situ) PMID:14516672; (TS21, RNA in situ) PMID:18054290
- Vcan (versican): (TS22, RT-PCR) PMID:32220631
- Xbp1 (X-box binding protein 1): (TS26, RNA in situ) PMID:11685542

Structure: lower jaw
Identifier: EMAPA:17906
Parent terms: part of jaw
Child terms with annotated genes: Meckel's cartilage (484); lower lip (145); lower jaw skeleton (742); lower jaw mesenchyme (265); lower jaw tooth (1217); lower jaw alveolar sulcus (10); lower jaw gingiva (5); lower jaw epithelium (241)
